Relations of Homo sapiens RAD1 in curated interaction databases, through Pathway Commons

RAD1 interacts with ATR (BioGRID) [PMID 18162465]; ATRX (BioGRID) [PMID 23329831]; BRCA1 (IntAct/BioGRID) [PMID 29656893]; CHCHD2 (IntAct/BioGRID) [PMID 24981860]; CMAS (IntAct/BioGRID) [PMID 24981860]; COPS5 (BioGRID) [PMID 17583730]; CSNK2A1 (BioGRID) [PMID 20545769]; CSNK2A2 (BioGRID) [PMID 20545769]; CSNK2B (BioGRID) [PMID 20545769]; DNAJC7 (BIND/BioGRID/HPRD) [PMID 11573955]; FEN1 (BioGRID) [PMID 15556996, 16216273, 19535328, 30184152]; GRIPAP1 (BioGRID) [PMID 35831314]; GTF3C2 (IntAct/BioGRID) [PMID 24981860]; GTF3C4 (IntAct/BioGRID) [PMID 24981860]; HADH (IntAct/BioGRID) [PMID 24981860]; HUS1 (IntAct/DIP/BioGRID/HPRD) [PMID 9872989, 10359610, 10777662, 11340080, 11907025, 11944979 and 10 more]; HUS1B (IntAct/BioGRID/HPRD) [PMID 11944979, 28514442, 33961781]; LBR (IntAct/BioGRID) [PMID 24981860]; LIG1 (BioGRID/HPRD) [PMID 15871698]; MAP1LC3B (IntAct/BioGRID/HPRD) [PMID 16169070, 33545068]; MSH2 (BioGRID) [PMID 20188637]; MSH3 (BioGRID) [PMID 20188637]; MSH6 (BioGRID) [PMID 20188637]; NEIL1 (BioGRID) [PMID 17395641]; OGG1 (BioGRID) [PMID 19615952].
RAD1 interacts with POLB (BioGRID/HPRD) [PMID 15314187]; PRKN (IntAct/BioGRID/HPRD) [PMID 16169070, 32814053]; PRMT5 (IntAct/BioGRID) [PMID 24981860]; RAD17 (BioGRID/HPRD) [PMID 10884395, 11418864, 11907025, 12578958, 19535328, 27387238 and 1 more]; RAD9A (IntAct/DIP/BioGRID/HPRD) [PMID 9872989, 10359610, 10777662, 10852904, 11340080, 11572977 and 16 more]; RAD9B (BioGRID/HPRD) [PMID 14611806]; RFC2 (BioGRID/HPRD) [PMID 11907025, 35831314]; RFC3 (BioGRID/HPRD) [PMID 11907025, 33961781]; RFC4 (IntAct/BioGRID/HPRD) [PMID 11907025, 28514442, 33961781, 35831314]; RFC5 (BioGRID/HPRD) [PMID 11907025, 20545769]; RHNO1 (BioGRID) [PMID 21659603, 25602520, 31776186, 33961781]; RPA1 (BioGRID/HPRD) [PMID 15897895]; RPA2 (BIND/BioGRID) [PMID 15897895]; RPS20 (IntAct/BioGRID) [PMID 24981860]; SIRT6 (BioGRID) [PMID 26063178]; TDG (BioGRID) [PMID 17855402]; TOPBP1 (BioGRID) [PMID 20545769]; TP53BP1 (IntAct/BioGRID) [PMID 29656893]; TUBA1B (IntAct/BioGRID) [PMID 24981860]; WDR77 (IntAct/BioGRID) [PMID 24981860]; WRN (BioGRID) [PMID 22002307]; ZBTB14 (IntAct/BioGRID) [PMID 26186194, 28514442, 33961781].
RAD1 is in a complex with APEX1 (CORUM) [PMID 17426133]; FEN1 (CORUM) [PMID 15556996]; HUS1 (IntAct/CORUM) [PMID 9872989, 11340080, 11572977, 11907025, 12578958, 14611806 and 7 more]; HUS1B (CORUM) [PMID 14611806]; LIG1 (CORUM) [PMID 15871698]; POLB (CORUM) [PMID 15314187]; RAD17 (CORUM) [PMID 11572977, 12578958]; RAD9A (IntAct/CORUM) [PMID 9872989, 11340080, 11572977, 11907025, 12578958, 14681455 and 6 more]; RAD9B (CORUM) [PMID 14611806]; RFC2 (CORUM) [PMID 11572977, 12578958]; RFC3 (CORUM) [PMID 11572977, 12578958]; RFC4 (CORUM) [PMID 11572977, 12578958]; RFC5 (CORUM) [PMID 11572977, 12578958]; RHNO1 (CORUM) [PMID 25602520].